Organism: Homo sapiens
Source: Harmonizome dataset GeneRIF Biological Term Annotations
Set type: biological term
Association: gene-biological term associations from literature-supported statements describing functions of genes
Measurement: association by literature curation

Genes (55):
- UTS2B (urotensin 2B)
- NPY (neuropeptide Y)
- ADIPOQ (adiponectin, C1Q and collagen domain containing)
- ELOVL7 (ELOVL fatty acid elongase 7)
- MT-ND3 (mitochondrially encoded NADH dehydrogenase 3)
- TCF7L2 (transcription factor 7 like 2)
- SOCS3 (suppressor of cytokine signaling 3)
- CUBN (cubilin)
- PANX1 (pannexin 1)
- TLR2 (toll like receptor 2)
- CASP9 (caspase 9)
- SCARB1 (scavenger receptor class B member 1)
- FABP2 (fatty acid binding protein 2)
- LPIN2 (lipin 2)
- APOA2 (apolipoprotein A2)
- MYD88 (MYD88 innate immune signal transduction adaptor)
- SCD (stearoyl-CoA desaturase)
- PLIN1 (perilipin 1)
- TNNC1 (troponin C1, slow skeletal and cardiac type)
- PTGS2 (prostaglandin-endoperoxide synthase 2)
- ELOVL1 (ELOVL fatty acid elongase 1)
- MT1A (metallothionein 1A)
- LIPC (lipase C, hepatic type)
- TLR6 (toll like receptor 6)
- PPARG (peroxisome proliferator activated receptor gamma)
- ABHD6 (abhydrolase domain containing 6, acylglycerol lipase)
- EIF2AK3 (eukaryotic translation initiation factor 2 alpha kinase 3)
- TLR4 (toll like receptor 4)
- MLXIPL (MLX interacting protein like)
- UTS2 (urotensin 2)
- WNT10A (Wnt family member 10A)
- UTS2R (urotensin 2 receptor)
- LRP1 (LDL receptor related protein 1)
- DDIT3 (DNA damage inducible transcript 3)
- VKORC1 (vitamin K epoxide reductase complex subunit 1)
- INS (insulin)
- F7 (coagulation factor VII)
- TLR1 (toll like receptor 1)
- STAT3 (signal transducer and activator of transcription 3)
- LPCAT3 (lysophosphatidylcholine acyltransferase 3)
- IL6 (interleukin 6)
- FTO (FTO alpha-ketoglutarate dependent dioxygenase)
- PON1 (paraoxonase 1)
- APOA5 (apolipoprotein A5)
- CLEC4E (C-type lectin domain family 4 member E)
- FFAR4 (free fatty acid receptor 4)
- ATF4 (activating transcription factor 4)
- PRKCD (protein kinase C delta)
- FASLG (Fas ligand)
- PPARA (peroxisome proliferator activated receptor alpha)
- ABCA1 (ATP binding cassette subfamily A member 1)
- BCL10 (BCL10 immune signaling adaptor)
- CACNA1C (calcium voltage-gated channel subunit alpha1 C)
- AGRP (agouti related neuropeptide)
- ABHD12 (abhydrolase domain containing 12, lysophospholipase)

Gene set: saturated
